Gene set: ZSCAN4
Species: Homo sapiens
Database: Harmonizome dataset JASPAR Predicted Human Transcription Factor Targets 2025
Description: zinc finger and SCAN domain containing 4. The ZSCAN4 gene encodes a protein involved in telomere maintenance and with a key role in the critical feature of mouse embryonic stem (ES) cells, namely, defying cellular senescence and maintaining normal karyotype for many cell divisions in culture (Zalzman et al., 2010 [PubMed 20336070]).[supplied by OMIM, May 2010] (NCBI Entrez Gene Database, 201516)
Link: https://ncbi.nlm.nih.gov/gene/201516
Set type: transcription factor
Association: target gene-transcription factor associations predicted using known transcription factor binding site motifs
Measurement: association by computational motif search

Genes (2500):
OPN4, CASC3, EXOC7, PPP3CA, SLCO5A1, LSAMP, SPRED1, UBE2QL1, ADAMTS10, CD5, FBXL15, SNX12, MYCBP2, PRDM6, DLGAP3, KRTAP10-4, PLXNA4, PCSK1N, CLEC16A, WASF2, SLC39A13-AS1, CRLF2, OR6J1, SEMA3G, BOC,
EPHX2, SERPINA9, L3MBTL2, CHUK, ACTR6, PRRT4, OVGP1, NLRP5, TFDP1, CEACAM20, SLITRK4, VCY1B, APOBEC1, MXRA8, CSRP1, ZNF467, ARHGEF15, DDX18, MAP2K5-DT, MLLT11, SRFBP1, GCDH, CRYBG2, MEIS1, ARHGAP28,
LRFN1, USP17L1, RAB9B, LMO2, TAC4, SULT1C3, SST, DGKI, TSGA13, ATAD1, CD300LB, SRP54, WNT16, SPMIP2, CABIN1, TUBA1C, TMEM119, OR5M1, SSC4D, AAK1, ALOX12B, KISS1, SLC7A3, ELOVL2, MMP9,
KIAA0319, AGAP3, PCDHB16, TMEM204, MYT1L, TSPAN18, WNT10B, IGDCC4, CRIPTO3, IDI2, PTCHD4, EGLN3, CXCL11, CIB3, TNFSF14, PCDH11X, SLC2A12, SIAH3, H3C7, SUPT20HL1, RNF24, CHRM2, RNF128, USP17L4, HOXD3,
SLC44A5, CFAP95, FAM171B, PIGU, OR2A5, APOM, BAG6, ZDHHC15, PCDH11Y, CHST13, LIPT2-AS1, CCL7, STMN4, GABRG1, TBX2, CDC37, PAX5, MBOAT1, PSG2, SMN1, TRARG1, SMIM44, CLEC12B, RYR3, HERC1,
WASL-DT, PHGR1, TRPC7, CLMN, MSH5, FGD3, ELFN2, FGF23, FOXP2, VCX, JADE3, GARIN4, DYNC1I1, WNT1, LRRK2, PSG8, SPATA31A3, TMEM39A, SLC40A1, ZNF146, CREB3L2, LUZP2, HS3ST3B1, BUB1B-PAK6, PRR20E,
LRFN2, CSMD2, TUBB2B, MYH7, GLIPR1, GAL3ST4, PYM1, SMN2, RNPC3, ETV3, KRTAP22-2, KMT5C, HYAL4, MMP16, USB1, TXNL4A, POGLUT1, PRR23D2, TNR, NPY5R, BPI, ZNF404, MEN1, CYP2D7, KRT85,
FREM1, TBC1D22A, KCNIP2, PLCB1, TBXA2R, HDDC2, METTL21C, PSMG4, TMPRSS9, CD55, PACSIN2, ANKFN1, APLP1, RNF215, PPP1R1C, SANBR, BPIFC, POU3F3, AVPR2, NSFL1C, ZNF835, NPFFR1, ARMC8, PGLYRP3, MUSTN1,
EMP2, CTSK, SLC17A3, CCSER1, KIRREL1, GIMAP5, CEACAM8, NSD3, PFKL, ABCB7, ASB9, EPB41L3, B3GAT1, PNPLA1, BMF, WNT2, UTS2B, SCPEP1, GPRIN3, DNM3, ZDHHC3, PIK3R5, MYLK3, ATXN1, PLA2G4A,
TTC9, GRIK1, H4C15, PI3, KRTAP10-11, THBS1, ACBD5, SH3D19, USP17L23, GIMAP6, TXLNB, KRTAP4-5, TNIK, MYCT1, G0S2, XPO1, SLC6A9, CIBAR1, PHKA1, CYLD, ANKRD55, CHRNA2, CAPN6, PLPPR5, TLE3,
MANBA, ZNF827, FAM20C, DUSP10, LINC02268, PPP1R1B, SPEF1, USP17L13, USP17L22, USP17L20, USP17L24, USP17L15, KRTAP5-11, SPOP, PRKG1, ARHGAP12, USP17L10, CNOT6L, DOCK4, SCGB1C2, UGT1A6, GPR139, SPAG1, FSTL3, SRSF11,
LRRC40, IRAK4, INSYN2B, HPSE2, HIF3A, SLC35A2, CLCF1, RGS18, MTERF1, ANP32E, ZDHHC9, TMEM248, SLC17A1, ASB2, TOX4, RAMP3, PRR32, FAM241A, LDB2, CFH, NUDT13, CNKSR2, USP17L18, DLL3, LRRC4C,
SSX7, ZNF860, ESM1, CHD3, CHRFAM7A, USP17L28, USP17L5, USP17L29, USP17L26, USP17L27, USP17L25, GRM5, SCARB2, POLR3G, ETV4, MPC1, TECTB, GSTO1, PIF1, PFKFB3, PUS7L, CT45A8, EZHIP, ZC3H7B, PSEN2,
IRF2, FFAR2, PRKAG3, SSH1, RAB2B, H2BC4, PEMT, KIF5A, ANP32A, AADAC, MYOZ2, SLC22A12, ACVR1, BRINP1, ANKRD29, TSPAN1, NEUROD2, GPHN, CTF1, KIF5B, EMB, C1D, ALPG, HSD17B2, USP17L21,
USP17L19, USP17L12, USP17L11, WFDC5, MLC1, CXCL14, PATE4, SOX9, OR13D1, MAN2B1, WDR83, ACSL5, POLG2, USP9Y, S100A14, AWAT2, CRISP1, VILL, IL34, USP17L30, RGS17, SERPINA3, ADAM20, LHFPL7, ITGA9,
ST8SIA3, ZNF557, MBD3L3, NKAIN3, MPZ, SLC15A5, SCARA5, OR2A12, DCHS1, BCL11B, ZNF566, KRTAP12-2, CSNK2A2, CAMSAP3, DNAJC14, GRIN2B, TAF11L7, SOX4, NPM1, CNTFR, MDGA2, BLACAT1, ROBO4, ARHGEF6, KRTAP4-8,
ZPBP, AQP7, FAF1, ADAMTS6, ZNF560, SLC38A1, COPS3, PDE7B, CFAP100, TMEM222, FGF7, EFHC2, SH2D3C, CACNG3, USP17L17, CRH, BMP3, LTBP3, HNRNPUL1, TEX28, TKTL1, INF2, RNF138, KRTAP4-12, PER1,
ZNF492, HORMAD1, HSFY2, S100P, MAPRE2, ZFP69, KRTAP4-4, RBM39, CLEC1B, CYTIP, GDPD2, COQ4, TRHDE, TRAF3IP2, SCUBE2, RARS1, KLF1, ATP6V0A2, PKD1L1, DEFB118, CLEC20A, FIRRM, RASSF9, TRIML2, DCAF11,
PITRM1, GOLGA7, ZNF277, SNX11, KLHL28, KRTAP2-2, PFAS, KRTAP10-10, HMSD, CPA6, LRRC52, MPZL2, ZNF608, SNRNP27, TRIM10, PRKCE, MARCKS, PCYOX1L, UBE3C, SKIL, GPM6A, IQCF5, KCNN4, TGFBR1, TSLIG1,
TET2, MYOM3, GFRA4, TRIM16, SH2D6, AP5M1, CCDC86, PDE1B, TMEM202, RBSN, NCAPG, EVA1C, RNF146, ATP1A4, HNF1A, RRAGD, PBXIP1, ACP7, PIM2, KCNS2, SERPINA12, XRCC5, LIM2, DMRTB1, NPY4R2,
PLCH2, WFDC11, KCNJ6, VCX3B, MAGEA3, CBLN2, REM1, SSBP4, S100A8, LGMN, DLEC1, RAB43, PTGER1, FBXL17, ZNF384, CCDC170, SMIM9, COL19A1, OPN1MW3, IFT122, H2AC4, CTDNEP1, KRTAP4-2, KRTAP5-2, RAB5B,
TSPY10, NAALADL2, SLC35F4, TAS2R41, TMEM244, OR2T1, USP6, MAPK4, KRTAP9-9, USP50, S1PR1, AKR1C1, RASSF4, NUP210L, RNF43, SPINT4, H2BW2, ENPP3, ADAMTS13, LY9, G6PC1, EIF3C, HTR3C, LGI2, LHX6,
PTS, MRPL37, DDX47, PLXNA1, LOC100996750, ERICH3, TEX26, CHMP5, POTEF, ZNF610, PPIAL4E, MS4A18, ILDR2, MAEL, RAD51AP1, FERRY3, RAB3A, CSAG1, NANOS3, TTR, SRC, MINDY4, ITLN1, KRTAP4-9, CDK5RAP2,
TBC1D3G, DUT-AS1, ZC3H12A, LYPD5, ZNF283, KCNRG, ITGA2, KCNH8, RNASE3, ALOX5AP, H3-4, TACR1, ATP5PB, FOXQ1, PLEKHA5, NCEH1, KRTAP9-3, DIO2, NIPA1, ZNF850, HTR4, AIM2, SPATA12, CARD16, PPA1,
DNAH3, PLPPR1, LGALS16, MYZAP, ZNF735, UPK1A, CT45A7, CTAGE8, TAS2R30, MPPED2, BAZ2B, RPS5, DMRT2, FRG2B, FRG2, PRIMA1, TNXB, DGKG, ZNF382, LY96, ZNF440, AMOT, UAP1, NR4A3, LINC02893,
STK32A, RASA3, SPG21, TMEM174, HERC2, MARCO, LZTS1, LHX8, GPR19, SYT8, HBB, SH3BP1, RGS1, TMPRSS12, COLEC11, CCL5, ISY1-RAB43, SLC24A4, CSTL1, CACNA1A, TINCR, BSG, TMEM26, GDE1, PRDX5,
HDAC3, RELL2, DAAM2, OR2T5, ZNF205, LRRC39, CCN3, HMGA2, LOXL2, TUNAR, SULT4A1, GDAP1, DCP2, NFAT5, MMAA, ADAR, MLIP, RTN4RL2, RAPGEFL1, OR4K1, CCDC27, EIF4E1B, SNCB, LAX1, DEFB115,
RALYL, RTP5, ALPP, USP48, PFN4, CLEC3A, GCC2, GOLGA8S, GOLGA8F, PANX3, AK5, PITX2, TKT, TMOD1, SOAT2, ADA, COMMD10, SMARCD3, CERKL, NEUROD1, CXXC1, ZWINT, ZNF431, DHX34, LGALS13,
SDCCAG8, EFEMP2, RABEP2, KRTAP9-4, IL12A, PRR9, NKX2-3, FAM9A, CLCA4, RIIAD1, DDC, LYPD8, SMIM36, PDE10A, PPDPFL, KCNQ4, MFN1, KAT8, CASP9, RHOXF1, ARMCX5, OXER1, BPIFB2, PCDHB11, SREK1,
TINF2, FAM240C, ZNF248, MRPS23, TANK, DCSTAMP, MYH15, CLDN25, PRRG4, CDC73, KRTAP4-6, OR5K2, CDKN2C, PBX3, PPIL4, PPIAP39, COL5A3, OR11L1, MAGI3, TMEM120B, CFAP73, C1QC, CELA2A, KLHL3, OR5I1,
PIKFYVE, KCTD16, PALS2, PTOV1, RP1L1, TMEM154, DEFB128, RBMY1D, ZSWIM1, FUZ, SLC25A21, FBXO38, PLA2G4E, RNF141, LAMB4, RGPD5, TARP, HAUS4, IL3, ISG20, PPIP5K1, SERPINB11, WDR64, ROBO1, TAF11L9,
TAF11L10, TAF11L8, FAM156A, AKAP11, UTP3, CMAS, LMTK3, MED23, KRTAP4-11, FYB2, LIPI, FNDC1, GTF3C1, KATNIP, ZNF761, VSTM2L, KRT73, SPANXN4, MYL1, APBA1, TNF, ARID5B, SYBU, CCL24, ASPA,
XAGE3, PTRH2, SLC5A5, SUSD6, TMEM254, NANOS1, CDH9, IDS, PMEL, CRYM, MRPS35, PIWIL3, OR56B4, KRT77, CT45A10, ARL4D, KLRC2, ANKRD36C, PRAMEF13, PRAMEF14, GAL3ST1, KLK4, ZNF589, AADACL2, RORA,
ITGAX, KLHL32, COLEC10, MINDY4B, CC2D2A, NPAT, WNT2B, STING1, EPHB1, WASH8P, TAS2R50, NRSN2, OTUD7B, ZNF829, ZNF568, BTN3A3, TOP2B, LCN15, SH3BGRL, CYP39A1, IFNL4, WNT10A, PSORS1C1, POLR1D, OR4C46,
ZNF582, TENM4, BAG1, BPHL, RFX3, EVC, ZNF574, CCDC81, LRRC34, ERC2, UQCRC2, PDE8B, MEOX1, SPRR2E, MAGEA12, HOPX, GNG8, GPAA1, BPNT1, MLPH, CDY2A, TRIM51G, PDSS1, ZNF14, PPP1R16B,
GSTP1, FOXG1, PRH2, ARHGEF38, RCC2, IL16, RASSF6, MRPS17, CD36, KMT2E, DNAAF3, RAB33A, EXOC3, TNIP2, ANKRD36B, POU4F1, SLC6A5, TAL1, TAF7, GDF10, SECTM1, PNMA6F, VRK2, HSD17B12, TEX101,
REG1B, ARHGEF39, ZNF385D, CD163L1, PDE4B, RASAL2, ANKRD44, HCLS1, BRDT, ORAI1, COQ3, CRTAM, PPARGC1A, OR4F6, CIMIP2C, SRRM5, CLK3, KDM4F, ZNF112, VPS39, MARCHF1, TXNRD2, CEP164, MEGF10, GYG2,
PCDH8, PAEP, RPL13A, MXI1, KRT78, TMEM94, STK24, CYP2B6, ARK2N, TAS2R31, GPT2, CCKAR, ATG16L1, SGPP2, CAMK1G, OR5V1, CCNB1IP1, DCX, NLRP2, PCDH10, PTPRD, PIK3R4, CTAGE15, EFNA4, EFNA4-EFNA3,
NELL2, ADAD2, DDX11, OR4C5, MEF2C, ANTXRL, POC5, CD81, TMSB10, A1CF, DCUN1D5, TNIP3, CES4A, FBXO25, SSU72L2, SSU72L1, SSU72L4, SH3TC2, CSDC2, MDGA1, GCLC, CHRDL1, CA6, PYDC5, CSTF3,
CELF6, PHEX, LINC02610, RASGRF1, DCAF10, ASCL4, RIPK2, MRFAP1, ASB11, COX18, OR51B6, ZNF426, GPR55, ZNF98, RAB39B, VEZF1, IFIT2, ZNF345, FBXO41, USP20, DNAH8, RPL26, CCDC38, DEFB104B, GLOD5,
TXNDC9, AIMP1, LRRC2, ATXN1L, RXRG, TAFA2, COL8A1, LZTS3, GRID1, PRSS58, OR5H6, NPNT, HOMER2, TMEM176B, OSBP2, ZNF486, ALG10B, GUCA2A, NRROS, PIGX, EP300, PDZK1, SYNGAP1, MRS2, FCHSD2,
SLC38A5, NUP50, LRRC74A, ANGEL1, H3Y2, ADGRL4, FLRT2, SPDYC, PTPRU, GPR12, GNL3, CLEC11A, HNRNPA1L2, CDC37L1, PTPRZ1, OR52N1, TDRD6, LSM4, NHS, CHST15, VNN1, OR1B1, PIK3R6, CCDC7, OR5P3,
HMCN1, GRM1, N4BP2, PRSS48, TMEM14C, TSHB, GSN, RNASE2, RGS16, SLC51B, TSKU, RSU1, CD99, PGAP6, P4HTM, TDRKH, MMP24, PLCXD1, PLEKHM3, SPATA17, LCE3E, LCN1, TCP11, SELE, ASB16,
GP5, FAM47C, RPGRIP1L, DLC1, GRPEL2, PCDHA9, SLC37A1, MAGEB16, PLA2G4D, PRL, LNX1, EXOSC9, C1QBP, TSEN2, OR13C2, TAS2R19, ABI3BP, CRYGC, FOXN2, RCOR3, ITIH4, MAMDC2, OCA2, ATP10B, PLA2G6,
TMC2, POC1A, MPHOSPH9, DCAF4, CAMKK1, ADH6, VASP, P2RY8, SLC20A1, CDH18, TOM1, SMARCA2, LZTR1, KRTAP9-8, AMOTL2, DNAJC17, ZFYVE19, TMEM132D, FGF13, ST8SIA5, HSFX1, NCF1, SPDYE13, IGSF8, PRRG3,
EFCAB11, TDP1, PPME1, CASP1, C1QA, ZNF556, METTL17, NDUFAB1, INTS3, SDC1, CEP85L, MANSC1, ATP6V0E1, USP18, ASXL1, RBPJL, NRN1, AP1G1, ZNF260, PRR23E, APBB2, MCTS1, SLC6A14, RIC1, ZBED2,
ANGPTL2, TMEM179, RHOT1, DUSP14, OBI1, WFDC1, CHRM1, CERS6, ZMAT4, MAP1LC3B, GLYATL1, SLC7A7, NLRP6, SIGLEC8, DRD2, SLC26A4, LCE3D, OR52E5, EFNA1, EMID1, USP8, TUBB6, SCN8A, ITGB1, IFITM2,
ZSCAN23, NCBP2, NCBP2AS2, LRTM1, PCYT2, KLRK1, VWCE, GOLGA8H, PRKCSH, PCDHGC3, HLA-DQB2, HDHD2, VEGFD, RSAD1, HOGA1, NKAIN1, OR1J1, PAFAH1B3, CEP78, BNIP2, ZNF275, KRTAP25-1, TRIM64C, WFDC2, HSD17B1,
CPSF4, GRIPAP1, MSH2, FRMD3, ACKR1, TMPRSS4, GSTA3, KRTAP4-3, ZNF474, ZNF475, OR52K1, TRPM1, CST5, FCRL1, SHROOM3, LAYN, VKORC1, LRRN3, PTPRB, FGFBP2, CDO1, DUSP12, AP1AR, TSR3, GNPTG,
DCAF16, TRIM17, OR5AP2, SLC71A2, NONO, FBLN2, MRGPRX2, ZC3H11C, CRISPLD2, ADAT3, SCAMP4, PLGLB1, OR4D10, USPL1, ZNF551, PSG5, KRT74, DIP2A, SLC38A3, HHATL, COX7B, RNF224, CENPVL3, CENPVL2, EPHA3,
HSD3B7, VWA5B1, SCML4, NDUFC2-KCTD14, SCYGR5, SPATA22, FADD, DNAI3, OR52E4, LMBR1, SAP30, CDX2, BLID, ZNF852, ZKSCAN2, CLIP4, HADHB, STAC, OR6C1, RNASE1, PADI3, CA10, ATP6V0E2, RFXAP, TBCB,
LTBP1, ENKUR, OR5L1, SCNN1A, OR10X1, NUCB2, EPC1, XAGE1A, CBX8, STK38L, EXO5, AQP3, MAGEA2B, OR13C3, PCDHB12, SELENOW, KIF19, GLYAT, TNFSF10, OR5AU1, POU2F2, CD226, KCNN2, CPPED1, NUS1,
FAAP100, SPARC, SLC17A6, CMSS1, HEPACAM, BPY2B, BPY2, IL17B, CAV2, IL7R, ZSCAN26, ABHD12B, OTP, AGTR2, LRRC1, GGTLC3, PXDNL, COX5B, NFIB, SRSF12, ZNF844, MRAS, CNKSR1, ZNF534, STX1B,
MED30, DHRS2, SLCO1A2, CRYBB2, SPOCK3, ABCE1, FER, STARD4, APCS, ZNF615, ZNF550, CYP4V2, LRRC43, RPGRIP1, RBM33, FAM91A1, MAN2A2, KIF12, PTGDR, ISCU, ZNF493, STAT5A, PPP1R12C, VLDLR, SLC22A1,
OCLN, IGSF1, EVA1A, ZDHHC22, CCT4, LMO3, LRAT, KDM1B, TPMT, FAM167A, IRF9, RTRAF, GRM4, CD200R1L, FBXL22, BPIFB6, SSMEM1, BTN2A2, PNOC, GTF2B, YIPF5, PSMC2, PCDHGA10, ZFYVE16, UBL7,
NAP1L5, GADD45B, FAR1, GPR31, MED24, TTC7B, UBLCP1, LILRB1, GRIA4, OR1L3, RBM15, GP6, TRPM3, UTP6, PTH2R, ZBBX, TBXAS1, CD300E, HPR, PDCD1LG2, TIFAB, LRRC19, SLC16A7, LYRM1, VPS37A,
SLC12A6, KCNH2, FAM240B, VSIR, MYO3B, LHFPL1, IL17F, SPINK9, NCF4, MIS18BP1, ZNF350, GPR15, DPP8, RNF212B, LEO1, TAS2R43, RARB, RBP3, TCIM, NCDN, CNOT1, PRIMPOL, GPR137, PLEKHG2, BHLHE41,
PRAMEF19, PRAMEF18, CWC25, PCNX4, FNDC5, CHRNB4, ATAD5, ENO4, GRHPR, STYX, RIC3, SIM2, MESD, NHLH2, MGMT, USP32, UEVLD, MISFA, DMRT1, ZNF416, PDILT, OR5B2, UBXN10, ANTXR2, LRRC3B,
LIN9, NAMPT, TMEM185A, STON2, SCO2, NREP, NAT8, USP13, CKAP2, MYO15A, SLC25A27, LSMEM2, SPMIP9, MINDY3, CCDC74A, ADIG, ACCS, RPS28, NDUFA7, GML, TFF1, TRIM6-TRIM34, LDB3, ZIK1, METTL2B,
PACS2, CLEC2D, OR4K3, ABT1, MRC1, SKAP2, PATE2, LAMTOR3, ERICH2, FUCA1, THG1L, H3C13, TMEM109, TSPAN4, PLEKHD1, GFRA3, SPMIP6, FBXO24, DRD3, TAS2R7, TLR10, NUBP2, BBS12, MYF6, FOXN4,
DDHD2, GRM6, RHBG, SKAP1, LDLR, ZAR1L, RBPJ, ATAD3B, CFAP126, B4GALT4, GANC, GXYLT1, NOL4, SMU1, CDH19, GPHB5, CRACR2A, ZSCAN2, AMBN, PRPF6, MOV10L1, SAMSN1, GDNF, FDFT1, MFSD1,
FGFR4, CDKN3, IVD, BARD1, HR, ARHGAP18, ZNF823, ZNF462, GCNT2, TBX15, TP53I3, OCIAD1, SPIRE2, NNMT, S1PR3, SLC26A3, KDELR2, MTHFSD, TEFM, RIGI, CCDC148, PKP4, PPT1, OR1G1, ING4,
IFI16, LRRC53, OR6B3, RYBP, TMEM70, ELOC, SLC6A20, LRP1B, ORC6, CYRIA, ARID5A, AK1, REM2, NR6A1, CYLC1, HECA, EHF, WFDC8, GGTLC1, TBC1D3K, FAM81B, PM20D1, LURAP1L, MRPS30, BFSP2,
XKR3, AOC1, MMRN1, SCN7A, CDC20B, NUP107, SLC14A1, ZNF197, POLR1E, CA12, ARMC7, COL6A3, STOML3, UGT2B4, UXT, PDHA2, ZBTB43, NDUFA9, FAM114A2, MFAP3, FXYD6-FXYD2, SC5D, CUL9, RTP4, OR4F21,
SMIM23, SLC14A2, AQP8, NSA2, GALNTL6, OR2Y1, CKMT1A, CKMT1B, FSCB, GYPE, FDXACB1, ADAP1, BICRA, NEB, KLC3, NBEA, CNOT6, IRGQ, HLF, OR2T4, MIER3, SOAT1, RHOD, EBLN1, PDIA4,
NEK6, TNFAIP8, GHRHR, SDF4, PRRG2, SPOCD1, FAM90A23, FAM90A7, FAM90A12, FAM90A11, FAM90A24, FAM90A22, ZNF25, ZNF510, CD274, TBP, MAX, PPM1A, CSNK2A2IP, PCDHB6, ABHD4, PDCD11, AARSD1, TPSB2, PGM2,
ZNF75A, GTPBP8, DEFB107B, ZNG1E, GSTA4, COMT, PTCH2, TAS2R20, ZNG1B, MMP1, N4BP2L1, GAPDH, SGSM3, USP33, NOTCH2, AGO1, GTF2IRD2B, ZNF750, ACSBG1, PPAN-P2RY11, TFAM, SMYD5, FLII, PRNP, CXCL8,
TINAGL1, MIURF, LGALS9C, NOL6, ZSCAN10, B4GALT3, GNE, TNKS2, UBAP1, TBC1D3I, ECD, DCAF6, PROCR, PDE2A, NMI, FAM25G, KRTAP19-2, GPR37, DGAT2L6, ARHGAP4, PHF3, ECM2, CFLAR, ZNF319, RAB7A,
HERPUD1, DCAF4L1, GLRA2, VDR, PRELID2, FGG, OR4M2B, PCDHB2, DISP3, BBC3, NDRG4, ECM1, ABCD3, ZNF85, SOS1, MYOF, PARD3, CXCL2, DNAJC25, DNAJC25-GNG10, SSX4, SCFD2, VGF, CDX1, RAB40A,
ZNF726, ALKBH6, GOLGA4, PLEKHA1, NHERF2, CAND2, S100A5, WDR91, WDR26, LEFTY2, CNTNAP3B, RPL27A, TRIM66, SYT15, RND1, TPD52L1, TXNRD1, GLP2R, TRUB2, NDUFA6, PSG7, GTF2E2, KIF15, KRTAP16-1, TYW1,
HELLS, TNFSF15, COL21A1, MED11, RNASEH2B, IFT140, CRAMP1, CREB3L1, SLC39A8, MSMP, HYCC2, SHMT2, UTS2, SEMA6D, KIF20B, MID2, LCE1D, GORAB, SORBS1, KCNK1, KAT14, IL9R, CBARP, AIFM2, MRPL15,
SULT1C4, KCNK18, IAPP, MVK, PTCD2, SLC67A2, PAQR8, IGSF22, ADIPOQ, POLR2J3, UPK2, KRTAP2-3, DAG1, GABRG2, SCAP, NCOA3, VNN2, ATAT1, AGXT, CNOT3, SEMA3C, TP53BP1, METAP1, PLCB4, ZNG1C,
TBC1D22B, LPAR3, PINX1, IFI27L2, IGFBP5, KCTD10, UBE3B, WDR81, ABHD5, MTR, PSMA3, OLAH, LDAF1, CHRNG, RNF7, NOSTRIN, FKBP3, HIRA, ST8SIA4, VN1R4, ABCC12, TRIM69, EDA2R, ZFX, RASL12,
KBTBD13, HERC3, INSM1, ARHGAP27, SLC36A4, IQCC, PRCC, EXPH5, ZNF213, GTF2H2, FAM217A, MAML3, CPB2, PTGS2, GPHRA, PAGE1, RTL3, UBQLN4, HECW1, ZNF679, EEF1AKMT4-ECE2, RBP4, C1QTNF7, TXN2, DIABLO,
POTEJ, ERG, DNER, APOBEC3A_B, CPNE2, KIAA1217, FSBP, CAMK2A, PRKAB1, SLC4A2, SLC35D1, SMIM19, OR10C1, PAX6, CNKSR3, OR7G2, CKM, MYO7B, MAMSTR, BLOC1S3, NDUFS8, ZNF70, HDAC2, CRY2, OR52I2,
TPO, NTS, ADRA1B, RGS2, ZNF837, RBBP4, CMPK2, CCDC169-SOHLH2, PRAMEF20, MAGI1, FAM135A, KLK2, ZDHHC6, SMIM39, SLC35D3, TEX12, KCNJ9, UBR4, ARHGEF2, IL20RB, FMNL1-AS1, FGD6, CCNL2, TMEM50A, RSRP1,
MRPS33, LARS1, PCSK9, RTCA, HNRNPCL4, SCN3A, PRUNE2, SLC44A2, OXSR1, FKRP, ZNF528, HLA-DQA1, DNALI1, SH2D2A, RNF168, NPRL2, CYB561D2, POT1, MMACHC, ST6GALNAC3, FST, OR2T2, EIF3I, SUDS3, FA2H,
LRRTM3, MVB12A, BST2, C1QB, FASLG, RHOF, SLC10A6, RTF2, MTA1, GNB5, PPP1CB, NLRP2B, TSEN15, COL4A4, COL4A3, DGKH, SMOC1, NDST4, CPNE1, KCNK5, ARIH2, MYNN, RTEL1, HLA-G, HOXA7,
MMD2, SLC1A7, ABHD2, SIGLECL1, KCNG4, ZNF705G, ZNF727, EXD1, CHORDC1, SMIM10, CENPE, SEC16B, GJA8, TRAK2, VPS41, TFAP2E, NFKBID, ZFP57, GCNA, LILRA2, NAA15, PNLIPRP3, MAGEE2, NAA40, C2CD4B,
WASHC3, GLS2, RMND1, DCPH1, SGCA, CASQ2, SUPT6H, RRAS2, OR2J3, ADGRG7, P2RY14, ATPAF2, PCDHGB4, USO1, LSP1, XPO6, DENND2D, CENPVL1, MRPL9, ZNF417, OR52I1, KHNYN, GFAP, PCDHB10, TTC5,
GATA4, FUT4, PIWIL4, ARL6, GPAT3, SFR1, OR13C9, NOD2, CRISP3, ZNF671, CDR2, KRT3, PCP4, CYP4F3, GARIN1A, TCF20, MTHFD2, OR10J5, LIMS2, ZFP30, KCNMB1, CIMAP1C, ZNF184, ARTN, GLIS2,
RNF38, ZNF33B, WDR97, SMYD3, CD1E, SDC2, PF4V1, TRIM13, CD69, TMEM258, FEN1, ZNF83, KBTBD3, SLC12A3, CRHBP, FAM168B, HS6ST2, TMT1A, PCM1, TAAR1, OR8J1, ERBIN, TRPV5, QNG1, CD248,
WFDC13, AGPAT4, COX7A2L, F7, SPDYE5, ENDOU, PSMG3, DCLK3, AADACL4, DNAAF10, GLRX5, ADPRH, MCU, CBR3, SAMD3, TMEM200A, OR8D4, GKN2, THUMPD1, CLDN11, CMKLR1, IL32, ZNF883, KLHDC2, SPDYE3,
NRK, PAMR1, FAM47B, ISLR2, ACBD7, KRTAP8-1, GOLGA6C, OIP5, MSANTD3, MICA, RGSL1, MECP2, OR14A16, SSH2, PITPNC1, RNASE12, SLC17A7, PKN1, ADGRL3, DIDO1, OR1J2, H2BN1, EVX1, CYP2R1, CDKL3,
NCKAP5, SMAD3, CORO6, CACNA1F, VWA5B2, RSPH1, ZNF304, PLCXD3, SLC7A8, TLCD4, ADGRG6, AHCY, BCS1L, ZNF808, SLC13A1, SLC44A3, MAGEB3, SLC48A1, HCRT, AGBL4, ELAVL4, JARID2, HS3ST1, KRT6B, KRT6C,
KRT6A, AKTIP, OR2AP1, UTF1, ZNF790, ADRM1, PCDHA13, KRTAP9-6, OR13C5, SEMA6C, TMPRSS11F, TUSC3, PROP1, HMGCL, RAP1A, SAMD1, ATP13A5, SLC7A2, NRL, CHST10, ACSL4, RAD51D, FNDC8, SNAPC1, TRPA1,
GLI3, ALG14, TMEM161A, PNPT1, SLC6A4, MKNK2, XKR9, LACTB2, PENK, SEH1L, CAPN13, MPZL3, AP4S1, PIN4, TAS2R4, PRMT1, ARMC12, GOLGA1, PGAM5, IL38, NUDT7, GRAP2, KPNA1, KLHDC8A, CHRNA6,
CD207, LRRCC1, ZNF567, CFAP46, SLC1A6, NLRP4, B3GNT5, CXCL3, TAF1C, FRRS1, URB2, DHRS12, GOLGA8N, KLRC1, ZNF766, MSL2, NR4A1AS, CCDC181, TRDN, ATP8A1, TMBIM4, ERVK3-1, BCAP29, KNSTRN, SIX1,
NARS1, VPS72, CNTD1, TYR, CTPS1, CHMP4C, RETNLB, SAGE1, LRP5, CT47C1, TAF12, MAP3K19, FAM13C, LNCOG, SPDYE14, BAZ1B, MT3, PHF11, ACSBG2, DUS4L, GCNT1, ANKMY2, SCD, SPDYE21, SLTM,
NCKAP1L, IL1B, CDT1, SSR4, KRT86, NPC1L1, CSF1R, FKBP1C, XDH, AADACL3, EFTUD2, RAB37, P2RY10, C5AR2, MMP7, MASP2, NUP160, CTSC, ATP6V1C2, GK, ADAM17, TBPL2, VAMP8, PUM1, ARL14EPL,
GTF2H1, HPS5, KRT40, H2AC7, TNFAIP6, FBL, CES5A, LRRC30, SLC4A3, TUBA4B, LDHAL6B, ERMN, KIAA2012, MRGPRD, NXF1, STK10, CEP43, SYMPK, STAC3, MZT2B, CWC27, PROZ, NECAP1, TGFBR3, TAGLN3,
MLYCD, TAB2, PGBD2, AKAP8L, ZNF674, BCR, PUDP, GOLGA8T, GOLGA8J, GHITM, HAX1, PROX1, MAJIN, STK31, MYOM2, B3GALT2, SAA2, CLCN3, NEK1, CD2, SGCZ, CAPZA3, PLCZ1, FKBP11, MARS1,
PNMA2, COXFA4L2, ARHGAP44, OR52M1, CARNS1, MKS1, SLC39A3, ZNF17, GDA, POTEM, POTEH, KLHDC8B, PYGM, OLIG2, CHRM5, PCED1B, NOL12, PHYHIP, ATN1, DVL2, CCDC152, CLEC6A, RNF19A, DEPTOR, MMADHC,
PRSS2, SECISBP2L, TRPS1, MT1F, RTBDN, RHBDD3, EWSR1, DMPK, PIK3C2A, AGR3, DUT, ANGEL2, NPSR1, OCEL1, BEND3, OR5P2, UGT2B17, CCDC60, PSMB1, NDNF, ANKRD40CL, WFDC10B, TMPRSS11D, THUMPD2, ZNF596,
CATSPERB, SPATA19, ATOSA, KLHL35, MED27, ALKBH8, SCN2B, SLC25A45, P3H2, GPR88, DNAJC6, KDSR-DT, FBXL7, CUZD1, LRRC72, YJU2B, FUNDC1, EIF4A3, AMBRA1, SMOX, ALOX15, LIN52, CTAG2, DAZL, PPIC,
NOD1, OR5W2, EXOSC1, ZDHHC16, ZNF124, SUFU, OR13H1, GNG3, HRNR, GUCY1B1, SOX11, SERPIND1, KRT25, KNDC1, MPG, ACADM, VASH2, DDI2, IL10, OR2B8, SCN11A, WDR48, RAPGEF3, PCYT1A, MASP1,
RAET1E, GEN1, TTC34, PTPRQ, TPPP3, HHAT, SLC30A5, ORC5, GAN, UPP1, S100A1, GPR17, ANO3, ASB14, OR11H4, PRPS1L1, MSANTD5, CCDC157, COG5, YTHDC2, GMDS, MACROH2A2, FEZF1, SGK1, ZSCAN18,
GPX2, DAW1, BTF3L4, FOXP3, CWC15, RGN, VTI1A, UBE2B, OR4E1, NRIP3, PDPK1, CMTM3, ZNF121, PFKFB4, CMTM8, PLCL2, SLPI, ADAMTS1, MOSMO, KRTAP11-1, SCGB1D4, OR14I1, IL1RAPL1, PLEKHO2, PLEKHA2,
PAOX, DDB1, RPF2, AGRP, AHSP, FBXO22, PTGR2, DUXB, EED, FSD2, CCR2, IL23A, SLC16A12, IFIT3, SUPT5H, RPS16, CCL18, KCNE4, CEP15, CA7, CSHL1, POLK, DHDDS, HSPA12A, SHCBP1L,
SLC36A2, MS4A6A, ZNF705D, IL9, PCDH17, SFT2D2, GSDMB, BORCS7, TIMM21, GLMN, METAP2, B4GALNT1, ETFBKMT, GOLGA8Q, CHRNB2, ITGAE, BBS2, BDH2, DNAJC16, KRTAP13-4, CASP5, EEF1A2, KRTAP9-7, PCDHGA4, TFCP2
